15941854-table2
Homo sapiens, Enrichr library GeneSigDB

Study: PMID:15941854
Set type: gene signatures transcribed from tables of published papers
Resource: https://pubmed.ncbi.nlm.nih.gov/22110038/

Genes (10):
ASGR2, LAT2, TRA2B, IL21R, SERPINB2, FYB1, S100P, IL1B, PTX3, POU2F2
